connective tissue replacement involved in inflammatory response wound healing
Macaca mulatta, Gene Ontology annotations

The series of events leading to growth of connective tissue when loss of tissues that are incapable of regeneration occurs, or when fibrinous exudate cannot be adequately cleared, as part of an inflammatory response.

Identifier: GO:0002248
Parent terms: is a connective tissue replacement; part of wound healing involved in inflammatory response
Aspect: biological process
Evidence codes: IEA electronic annotation

Genes annotated directly (2):
- F2R (coagulation factor II thrombin receptor): involved in, IEA
- HIF1A (hypoxia inducible factor 1 subunit alpha): involved in, IEA
